Organism: Drosophila melanogaster
Source: FlyEnrichr library GO Cellular Component 2018
Set type: genes annotated to a Gene Ontology cellular component

Genes (94):
alphaTub84B, Apc2, Arl8, Asator, asp, aurA, aurB, aust, Axs, borr, Cam, Golgin97, Cdc14, Cdk1, CG15306, CG18190, CG2955, CG32318, CG32371, CG6664, CG7794, chb, Chc, Chro, Clc,
CLIP-190, clu, cnn, Cp190, CycB, DCTN1-p150, dgt2, dgt4, dgt5, dgt6, Eb1, fbl, feo, fzr, fzy, galla-1, gammaTub23C, gammaTub37C, Grip84, Grip91, Incenp, Kebab, Klp10A, Klp3A, Klp59C,
Klp59D, Klp61F, Klp67A, Lis-1, Mad1, mad2, Map205, mars, mei-38, Meics, Mink, Moe, Mps1, msps, Mst27D, Mgtor, mud, ncd, nudE, Patronin, pav, polo, Ran, Rep, rod,
SA1, sgg, shi, sle, spag4, sqh, ssp3, sub, tacc, Tao, Tbcb, toc, tum, twe, wac, wake, Wdr62, Zw10, Zwilch

Gene set: spindle (GO:0005819)
